Organism: Homo sapiens
Source: ChEA3, ARCHS4 co-expression library
Content: the 300 genes whose expression follows the factor's most closely across public RNA-seq samples

Co-expressed genes (300):
INS, PDX1, ERO1B, PCSK1, SLC30A8, ABCC8, PFKFB2, IAPP, CASR, PLCXD3, HADH, ADCYAP1, SCGN, UCN3, NKX6-1, PTPRN, ANKRD23, SYT7, INS-IGF2, TNNI2, G6PC2, PPP1R1A, MYOZ1, TNNC2, PGAM2,
SMTNL2, MYADML2, STAC3, TMOD4, CASQ1, PYGM, MYBPC2, FBP2, ASB10, SYT13, MYLK2, COX6A2, MYOT, APOBEC2, SLN, SMTNL1, CKM, MYBPC1, RAP1GAP2, RPL3L, TNNT3, ALPK3, ATP2A1, DHRS7C, GAD2,
CACNA1S, KCNK16, ENO3, SCG3, RRAGD, DUSP13B, DUSP26, TRIM54, KLHL40, MYH2, ACTA1, SYPL2, AMPD1, SCN4A, PERM1, ADSS1, CPE, ACTN3, MYL1, KLHL38, JPH1, MYF6, HJV, TCAP, FITM1,
DUSP29, GNAS, TMEM38A, TNNT1, CACNG1, RYR1, PRKAG3, NKX2-2, KLHL41, MB, GLP1R, SMCO1, MNX1, TXLNB, UCP3, KCNJ11, MYPN, CAPN3, TRDN, VGLL2, PDLIM3, NRAP, LMOD2, SPEG, SEMA6C,
SGCA, TMOD1, MYH1, FHL3, PPP1R3A, MYOZ3, ENTPD3, RASA4, SRL, JPH2, ASF1B, LRRC14B, ABRA, LDB3, KCNJ12, COQ8A, MYL11, BMP5, NPTX2, ASB2, ANKRD2, SMPX, OBSCN, ACTN2, PPP1R3C,
LRRC30, KBTBD13, LRRC39, TNNC1, MUSTN1, MYOM3, CKMT2, PLPP7, FXYD2, CLCN1, NT5C1A, MYO18B, COX7A1, SLC7A2, ANO5, PACSIN3, PDE4DIP, ADPRHL1, RASA4B, MSS51, NEURL1, ELAPOR1, SLC25A34, CMYA5, MYOM1,
FFAR1, CSRP3, PAM, RBM24, PHKA1, SHISAL2B, NEB, TSPYL1, SH3BGR, MYOM2, UNC45B, CORO6, XIRP2, USP13, FBXO40, LRRC20, RPH3AL, SGCG, WNT4, TCEA3, ABLIM2, PARVB, PAX6, PARM1, TRIM63,
STYXL2, GRIP2, DES, KLHL31, PAPSS2, SMYD1, LRRC2, EEF1A2, CALML6, RTN2, AGL, PFKM, CACNA2D1, TTN, LBX1, WSCD2, SCG5, TPM2, SLC25A4, STBD1, CAV3, ZDHHC2, TMEM52, PGM1, IDI2,
FHL1, FXYD1, PHKG1, STX1A, RXRG, SYNPO2L, USP2, TNNI1, SHISA4, SYNPO, MYH7, CABP7, GCK, NEUROD1, PEBP4, AK1, PTPN3, MXRA7, PTP4A3, MYO5B, FAM222A, TPD52, MACROD1, GCNT4, DCAF6,
ASB12, MYL3, CDH22, INSM1, PFKFB1, CHGB, ERICH5, MAPK13, KLHL34, EDARADD, VWA5B2, SVIL, SAR1B, MYO18A, SSTR3, PTEN, MYO3A, MYL2, ASB5, RIN2, CA3, MLXIPL, DYRK1B, QPCT, RPL7P3,
CACNB1, FAM174B, ART1, CACNA1H, TACC2, EDN3, PALS2, TMEM63C, PCSK2, SAMD11, SEC11C, FYCO1, GAMT, DNAJC12, SURF4, CLIC5, UBR3, KCNK3, KBTBD12, SRPK3, CHGA, HEPACAM2, SCG2, MTUS2, CACNG6,
HSPB6, SYNPO2, BCAP31P2, ABCA5, RAB3B, SYNGR4, ANKRD39, YIPF7, ASB15, MRLN, SLC7A8, SNTA1, DDIT4L, HHATL, CLTCL1, SYNM, SLC2A13, NFE2L1, ACVR1C, GLIS3, NMRK2, GPD1L, S100A1, PINK1, SSR4

Transcription factor: MAFA (MAF bZIP transcription factor A)
